small fiber neuropathy
Rattus norvegicus, Alliance of Genome Resources disease annotations

A neuropathy that solely or predominantly affects small myelinated A-delta (Aδ) fibers and unmyelinated C fibers resulting in sensory changes, autonomic dysfunction, or both. Common symptoms include burning, sharp and/or deep pain, allodynia, hyperalgesia, thermal and pinprick hypoesthesia, dry mouth, dry eyes, constipation, bladder incontinence, orthostatic dizziness, sexual dysfunction, red or white skin discoloration, or trouble sweating.

Identifier: DOID:0070701
Synonyms: SFN; small fiber neuropathies; Small Fibre Neuropathies; Small Fibre Neuropathy; small nerve fiber neuropathy
Parent terms: is a neuropathy
Evidence codes: IEA electronic annotation

Associated genes (2):
- RT1-B (RT1 class II, locus B): implicated via orthology, IEA based on HLA-DQB1 (Hsa)
- RT1-Bb (RT1 class II, locus Bb): implicated via orthology, IEA based on HLA-DQB1 (Hsa)
